Small Thymus Medulla MP:0013588
Mus musculus, Enrichr library MGI Mammalian Phenotype Level 4 2024

Set type: genes associated with a phenotype
Resource: http://www.informatics.jax.org/

Genes (10):
Ccr7, Cacybp, Cd247, Tnfsf11, Lta, Themis, Jak3, Tespa1, CCL21, Ltbr
